Organism: Caenorhabditis elegans
Source: Alliance of Genome Resources disease annotations
Evidence codes: IEA electronic annotation

Associated genes (17):
- bet-1 (Bromodomain-containing protein bet-1): marker via orthology, IEA based on BRDT (Hsa) | implicated via orthology, IEA based on BRDT (Hsa)
- dmd-7 (DM domain-containing protein): implicated via orthology, IEA based on dmrt11E (Dme)
- dmd-9 (DM domain-containing protein): implicated via orthology, IEA based on dmrt11E (Dme)
- ercc-1 (ERCC1-like central domain-containing protein): implicated via orthology, IEA based on ERCC1 (Hsa)
- F32D8.14 (Protein YIPF): implicated via orthology, IEA based on Yip1d1 (Dme)
- gopc-1 (Golgi-associated PDZ and coiled-coil motif-containing protein): implicated via orthology, IEA based on Gopc (Mmu)
- hst-1 (Heparan sulfate N-sulfotransferase 1): implicated via orthology, IEA based on sfl (Dme)
- inos-1 (Inositol-3-phosphate synthase): implicated via orthology, IEA based on Inos (Dme)
- lin-53 (putative histone-binding protein lin-53): implicated via orthology, IEA based on Caf1-55 (Dme), RBBP7 (Hsa)
- mog-2 (putative U2 small nuclear ribonucleoprotein A'): implicated via orthology, IEA based on U2A (Dme)
- mrck-1 (Serine/threonine-protein kinase mrck-1;non-specific serine/threonine protein kinase): implicated via orthology, IEA based on gek (Dme)
- ptp-3 (Tyrosine-protein phosphatase Lar-like;protein-tyrosine-phosphatase): implicated via orthology, IEA based on Lar (Dme)
- rba-1 (putative histone-binding protein rba-1): implicated via orthology, IEA based on Caf1-55 (Dme), RBBP7 (Hsa)
- scpr-1 (S phase cyclin A-associated protein in the endoplasmic reticulum N-terminal domain-containing protein): implicated via orthology, IEA based on ssp3 (Dme)
- seip-1 (Seipin): implicated via orthology, IEA based on Bscl2 (Rno)
- ubc-3 (UBC core domain-containing protein;UBIQUITIN_CONJUGAT_2 domain-containing protein): implicated via orthology, IEA based on CDC34 (Sce)
- znf-622 (C2H2-type domain-containing protein): implicated via orthology, IEA based on CG6769 (Dme)

Further genes annotated to more specific terms (12):
rsp-1, rsp-2, scc-3, sulp-2, sulp-3, sulp-4, sulp-5, sulp-7, sulp-8, zhp-1, zhp-2, zhp-4

Disease: azoospermia
A male infertility disease characterized by the absence of any measurable level of sperm in semen.
Identifier: DOID:14227
Parent terms: is a male infertility
Child terms with annotated genes: spermatogenic failure 3 (8); spermatogenic failure 61 (1); spermatogenic failure 62 (3)
